# ZSCAN5A (zinc finger and SCAN domain containing 5A) (part 1 of 2)

Organism: Homo sapiens
Source: GTRD 20.06
Method: at least one ChIP-seq meta-cluster of the factor in the promoter, -1000 to +100 bp from the transcription start site

Bound genes (4870):
AAAS, AADAT, ABCA13, ABCA7, ABCC12, ABCC2, ABCC3, ABCC8, ABCD3, ABCD4, ABCE1, ABCF1, ABCF2, ABCG2, ABHD13, ABHD17C, ABI3BP, ABL1, ABLIM3, ABT1, AC002456.1, AC002472.1, AC002553.2, AC002558.2, AC003982.1,
AC004801.3, AC004817.1, AC004830.2, AC004943.3, AC005034.2, AC005034.5, AC005082.1, AC005096.1, AC005304.3, AC005342.1, AC005520.3, AC005529.1, AC005609.5, AC005618.1, AC005856.1, AC006017.1, AC006055.1, AC006116.9, AC006157.1, AC006237.1, AC006441.1, AC006487.2, AC006504.7, AC007014.2, AC007029.1,
AC007250.1, AC007342.1, AC007375.3, AC007405.3, AC007493.2, AC007496.2, AC007540.1, AC007834.1, AC007878.1, AC007922.1, AC008060.2, AC008115.4, AC008403.3, AC008443.4, AC008567.2, AC008572.1, AC008735.2, AC008738.1, AC008808.2, AC008875.1, AC008906.1, AC009032.1, AC009035.1, AC009041.4, AC009097.3,
AC009118.3, AC009120.2, AC009145.2, AC009630.2, AC009948.3, AC009970.1, AC010271.2, AC010451.1, AC010551.3, AC010776.3, AC011374.2, AC011468.5, AC011477.2, AC011726.3, AC011933.2, AC012073.1, AC012181.2, AC012358.3, AC012511.1, AC013403.2, AC015727.1, AC015795.1, AC015923.1, AC016027.3, AC016257.1,
AC016993.1, AC017100.1, AC018410.2, AC018557.1, AC018616.1, AC018648.1, AC019130.1, AC019257.2, AC019294.3, AC020900.1, AC020909.3, AC022146.2, AC022167.2, AC022431.1, AC022447.5, AC022447.6, AC022613.3, AC023194.3, AC024257.4, AC024267.6, AC024560.1, AC025031.3, AC025271.4, AC025423.1, AC025576.2,
AC025580.3, AC025766.1, AC026368.1, AC027763.2, AC027779.1, AC034102.3, AC034102.4, AC040977.1, AC044849.1, AC051619.8, AC063943.1, AC064801.1, AC068025.1, AC068831.6, AC069079.1, AC069234.5, AC073052.2, AC073389.3, AC073896.4, AC074029.3, AC074050.2, AC074135.1, AC074194.1, AC074286.1, AC078795.3,
AC078846.1, AC079193.2, AC079305.1, AC084082.1, AC084824.3, AC084824.5, AC087235.2, AC087500.2, AC087565.1, AC087565.2, AC087854.1, AC089987.2, AC089999.1, AC090115.1, AC090286.1, AC090360.1, AC090377.1, AC090826.2, AC090948.2, AC090983.1, AC091179.1, AC091544.2, AC091544.5, AC091588.1, AC091614.1,
AC091769.2, AC091965.1, AC092674.1, AC092807.1, AC093496.1, AC093591.2, AC093799.1, AC097358.2, AC097532.2, AC098484.2, AC098614.1, AC099063.1, AC099313.1, AC099677.4, AC100778.2, AC100778.3, AC100781.1, AC100830.3, AC103739.2, AC104051.1, AC104461.1, AC104985.1, AC105020.1, AC105398.1, AC106028.3,
AC106730.1, AC106744.1, AC106745.1, AC106795.2, AC107214.2, AC108134.2, AC108449.1, AC108868.1, AC109462.1, AC110048.2, AC112512.1, AC112693.3, AC112907.1, AC113346.1, AC114321.1, AC114488.3, AC116096.1, AC117386.2, AC117490.2, AC117944.1, AC118553.1, AC121764.1, AC124283.3, AC125421.2, AC127540.1,
AC133550.3, AC134349.1, AC135178.2, AC136628.4, AC138393.3, AC138466.3, AC145285.3, AC231533.1, AC242426.2, AC242426.3, AC243585.2, AC244517.11, AC245014.1, AC245014.3, AC245100.6, AC246785.3, ACACB, ACAD10, ACADM, ACAP2, ACAT1, ACAT2, ACBD3, ACBD4, ACKR5,
ACOT12, ACOT13, ACOT2, ACOT8, ACOX2, ACP2, ACP3, ACSBG1, ACSL1, ACSL3, ACSL5, ACSS2, ACSS3, ACTA2, ACTBL2, ACTG1P23, ACTG1P25, ACTL6A, ACTN1, ACTN3, ACTN4, ACTR3, ACTR6, ACTR8, ACYP2,
ADAM10, ADAM12, ADAM15, ADAM24P, ADAM9, ADAMTS17, ADAMTS5, ADAMTS6, ADAMTSL4, ADAP2, ADCK2, ADCY1, ADCY2, ADCY7, ADD1, ADD3, ADGRD1, ADGRE2, ADGRE3, ADGRF5, ADGRG1, ADGRG6, ADGRV1, ADHFE1, ADIPOR2,
ADISSP, ADNP, ADPGK, ADPRS, ADSL, AF186192.3, AFDN, AFF1, AFG2A, AFG2B, AGBL2, AGBL4, AGBL5, AGBL5-AS1, AGGF1P8, AGK, AGK-DT, AGO3, AGO4, AGPAT2, AGPAT3, AGPS, AGPS-DT, AGTPBP1, AGTR1,
AGXT, AHDC1, AIF1, AIM2, AJ003147.1, AK9, AKAP13, AKAP3, AKAP7, AKAP9, AKIP1, AKIRIN1P1, AKR1A1, AKR1C1, AKT2, AKTIP, AL008718.3, AL020997.2, AL021878.2, AL022334.2, AL023806.1, AL031283.3, AL031598.1, AL031651.1, AL031674.1,
AL031705.1, AL031772.1, AL031775.1, AL033384.2, AL035420.2, AL035701.1, AL049747.1, AL049871.1, AL096701.3, AL109954.1, AL117378.1, AL121845.4, AL121852.1, AL132765.2, AL132796.1, AL133371.1, AL133372.2, AL135787.1, AL135902.2, AL136526.1, AL136984.1, AL137078.2, AL138787.2, AL138966.2, AL139099.4,
AL139123.1, AL139124.1, AL139288.1, AL157392.3, AL157413.1, AL157762.1, AL158817.1, AL161668.1, AL161937.1, AL162274.1, AL162431.1, AL353771.1, AL354696.1, AL355472.2, AL355490.2, AL356859.1, AL357054.3, AL357314.1, AL357500.1, AL357673.2, AL358176.4, AL358394.1, AL358779.1, AL358790.1, AL358933.1,
AL359878.1, AL359962.1, AL360091.2, AL360181.4, AL360219.1, AL365184.1, AL390061.1, AL390763.1, AL512310.9, AL512380.1, AL513165.1, AL513218.1, AL591222.1, AL591686.1, AL592494.1, AL596087.3, AL596094.1, AL606534.1, AL627171.1, AL662844.3, AL691515.2, AL732437.1, ALDH3A1, ALDH7A1, ALDH9A1,
ALDOC, ALG1, ALG10, ALG11, ALG14, ALG1L10P, ALG8, ALKAL2, ALKBH2, ALMS1P1, ALOX12, ALOX12P2, ALOX5, ALOXE3, AMDHD2, AMFR, AMOTL1, AMPD2, AMPH, AMZ2, ANAPC16, ANAPC2, ANAPC5, ANG, ANGEL1,
ANGPTL2, ANK3, ANKDD1B, ANKFN1, ANKFY1, ANKHD1, ANKHD1-EIF4EBP3, ANKRD11, ANKRD18B, ANKRD20A11P, ANKRD26, ANKRD27, ANKRD36, ANKRD40, ANKRD42, ANKRD42-DT, ANKRD46, ANKRD49P2, ANKRD53, ANKRD54, ANKRD55, ANKRD6, ANKRD61, ANKS1B, ANLN,
ANO2, ANPEP, ANTXR2, ANXA2, ANXA4, AOAH-IT1, AOC1, AOPEP, AP000240.1, AP000721.2, AP000879.2, AP001020.3, AP001160.3, AP001266.2, AP001267.1, AP001469.3, AP001893.1, AP002478.2, AP002856.3, AP003355.2, AP003680.1, AP003774.1, AP005264.1, AP005264.3, AP2A2,
AP3B2, AP3M1, AP3M2, APBA2, APBA3, APBB1IP, APC, APEX1, API5, APP, APPL2, AQP10, AQP4-AS1, ARAP1, AREL1, ARFGAP2, ARFGEF2, ARHGAP10, ARHGAP17, ARHGAP22, ARHGAP33, ARHGEF10, ARHGEF10L, ARHGEF11, ARHGEF15,
ARHGEF28, ARHGEF3, ARHGEF37, ARHGEF7, ARID1A, ARID1B, ARIH1, ARIH2, ARL1, ARL14, ARL8B, ARL8BP1, ARLN, ARMC10, ARMC8, ARMH1, ARNT, ARPC1AP1, ARPC5L, ARPP21, ARRDC1, ASAP1, ASB13, ASB8, ASCC2,
ASNS, ASPM, ASTN1, ASXL1, ASZ1, ATAD2, ATAT1, ATE1, ATF3, ATF5, ATF7, ATG10, ATG13, ATG4C, ATG7, ATM, ATOSA, ATP13A1, ATP1A1, ATP1A2, ATP2A2, ATP2B1, ATP2C2, ATP5F1A, ATP5MC3,
ATP5MF, ATP5MF-PTCD1, ATP5MJ, ATP5PB, ATP5PDP1, ATP6V1E1, ATP6V1G1P4, ATP6V1G2, ATP7B, ATP8B2, ATP8B4, ATP9B, ATPAF1, ATXN10, ATXN2L, ATXN7, ATXN7L1, ATXN7L2, AURKA, AURKC, AZI2, AZIN1, B3GALNT1, B3GALNT2, B3GALT5,
B3GAT3, B3GLCT, B3GNT2, B3GNTL1P2, B4GALNT1, B4GALT6, B4GALT7, B4GAT1, B4GAT1-DT, B9D1, BABAM2, BACH1-IT3, BACH2, BAHD1, BAP1, BASP1, BAZ2A, BAZ2B, BBS5, BBS9, BBX, BCAR3, BCL2L1, BCL2L12, BCL2L12P1,
BCO2, BDH1, BDNF, BECN1, BHLHA15, BHLHE40, BHLHE40-AS1, BHMT2, BICDL1, BIN2P2, BIRC6, BIVM, BKGD, BLK, BLM, BLMH, BLTP2, BLTP3B, BLVRA, BLVRBP1, BMAL1, BMAL2-AS1, BMS1, BNC1, BNIP2,
BNIPL, BOD1, BOD1L1, BORCS5, BORCS7, BPGM, BPHL, BPI, BPTF, BRAP, BRD9, BRF2, BRWD1, BSCL2, BSDC1, BSG, BSX, BTAF1, BTBD16, BTBD8, BTN2A3P, BUB1, BX470209.2, BX546450.2, C10orf88B,
C10orf90, C11orf58, C12orf42-AS1, C12orf56, C14orf93, C15orf32, C17orf100, C17orf58, C17orf75, C18orf32, C18orf54, C19orf38, C19orf48P, C19orf81, C1GALT1, C1orf105, C1orf146, C1orf162, C1orf21, C1orf50-AS1, C1orf52, C1orf53, C1orf56, C1orf74, C1QBP,
C1S, C20orf96, C21orf91, C2CD3, C2CD4A, C2orf42, C2orf69P4, C2orf78, C3, C5orf24, C6orf141, C6orf89, C9orf72, CA14, CA2, CAAP1, CACHD1, CACNA1D, CACNA1F, CACNG2, CADPS, CAGE1, CALCB, CALCOCO2, CALM1,
CALR, CALU, CAMK1, CAMK2A, CAMLG, CAMSAP3, CANX, CAPN1, CAPN2, CAPN7, CAPRIN1, CAPS2, CAPZB, CARD8-AS1, CARMIL1, CARS2, CASP9, CASR, CAST, CAT, CATSPERE, CATSPERT, CAV3, CBLB, CBR1,
CBR3, CBR3-AS1, CBX3, CBY1P1, CC2D1B, CCAR1, CCAR2, CCDC107, CCDC110, CCDC124, CCDC125, CCDC126, CCDC138, CCDC144A, CCDC150, CCDC152, CCDC18, CCDC186, CCDC200, CCDC24, CCDC3, CCDC30, CCDC34, CCDC47, CCDC59,
CCDC61, CCDC71, CCDC77, CCDC81, CCDC82, CCDC86, CCDC86P2, CCDC88A, CCDC88C, CCDC91, CCER1, CCL3L3, CCNB1, CCNI, CCNJL, CCNYL1, CCNYL2, CCR2, CCR5AS, CCRL2, CCSER1, CCT2, CCT6B, CCT7, CCT7P1,
CD163, CD163L1, CD2AP, CD300LD, CD302, CD37, CD38, CD4, CD40, CD86, CD96, CDAN1, CDC16, CDC20, CDC20-DT, CDC20B, CDC25C, CDC27, CDC42BPA, CDC42BPB, CDC42EP4, CDC42SE2, CDC50A, CDC73, CDCA7P1,
CDCA7P2, CDH1, CDH13, CDH13-AS2, CDH18, CDH4-AS2, CDHR2, CDK11B, CDK12, CDK14, CDK16, CDK17, CDK5RAP1, CDK7, CDK8, CDKL1, CDKN2AIP, CDYL, CDYL-AS1, CDYL2, CEACAM1, CEACAM20, CEBPZOS, CELA3B, CELF3,
CELF4, CELP, CENPU, CEP112, CEP135, CEP15, CEP162, CEP164P1, CEP170, CEP250, CEP295, CEP44, CEP85, CEP89, CERKL, CERS5, CERS6, CERT1, CES1, CES2, CETN3-AS1, CFAP144, CFAP157, CFAP20DC, CFAP221,
CFAP298, CFAP298-TCP10L, CFAP418, CFAP46, CFAP57, CFAP61, CFAP95, CFAP95-DT, CFAP97, CFLAR, CGB2, CGRRF1, CHAMP1, CHCHD2P5, CHD1, CHD1L, CHD2, CHD4, CHD8, CHIAP2, CHIC2, CHID1, CHKA, CHMP1A, CHMP1B,
CHMP4B, CHMP7, CHN2, CHPF, CHRNA4, CHRNA5, CHRNA7, CHST6, CHUK, CHURC1-FNTB, CIAO2B, CIB2, CIC, CIDEA, CIDECP1, CIMAP2, CIR1P1, CIRSR, CISD2, CISTR, CKAP2, CKAP2-DT, CKAP5, CKM, CLASP2,
CLCN1, CLCN3, CLDN11, CLDND1, CLEC1A, CLEC3A, CLINT1, CLIP1, CLIP4, CLK1, CLMN, CLN6, CLN8, CLP1, CLPB, CLPTM1, CLPTM1L, CLSTN3, CLTC, CLU, CLUL1, CMAS, CMTM2, CMTM5, CMTR2,
CNDP2, CNIH4, CNMD, CNN1, CNNM3, CNOT1, CNOT7, CNOT9, CNTN2, CNTN4, CNTNAP2, CNTNAP4, CNTRL, CNTROB, COA1, COA5, COA6, COA6-AS1, COCH-AS1, COG2, COL23A1, COL26A1, COL4A2, COL5A1, COL6A4P1,
COL8A1, COMMD10, COMMD2, COMMD5P1, COMT, COPA, COPB1, COPS3, COPS5, COQ10B, COQ2, COX15, COX16, COX17, COX4I1, COX4I1P2, COX5A, COX6CP5, COXFA4, CPAMD8, CPB2-AS1, CPEB3, CPLANE1, CPLX1, CPNE1,
CPOX, CPSF6, CR2, CR559946.2, CRACD, CRB1, CREB3, CREB5, CREBBP, CRHR1, CRIPT, CRLS1, CRNKL1, CRTAC1, CRTAP, CRTC3-AS1, CRYBB2P1, CRYBG1, CRYGN, CSDE1, CSE1L, CSGALNACT2, CSGALNACT2-DT, CSNK1A1, CSNK1G1,
CSPP1, CSTPP1, CT55, CTAGE13P, CTAGE7P, CTBP1, CTDSP2, CTDSPL2, CTH, CTLA4, CTNNA1, CTNNB1, CTNNBL1, CTNND1, CTPS1, CTRL, CTSC, CTXN3, CUEDC1, CUL2, CUL4B, CUL9, CUTC, CWH43, CXADR,
CXCL12, CXCL5, CYB5R4, CYFIP1, CYP1B1-AS1, CYP2A7P1, CYP2B7P, CYP46A1, CYP4A11, CYP4A22, CYP4B1, CYP51A1, CYP51A1-AS1, CYREN, CYSTM1, CZIB, CZIB-DT, DAAM2, DAB1, DAD1, DALRD3, DANCR, DAPK1, DBR1, DBT,
DCAF1, DCAF17, DCAF4, DCAF6, DCAF8, DCAKD, DCDC2, DCLK1, DCLRE1C, DCP1B, DCTD, DCTN2, DCTN4, DDAH1, DDB1, DDHD2, DDR2, DDX10, DDX11-AS1, DDX11L10, DDX11L17, DDX11L2, DDX11L5, DDX17, DDX19A,
DDX19A-DT, DDX23, DDX39B, DDX39B-AS1, DDX42, DDX47, DDX59, DDX59-AS1, DDX5P1, DEFA7P, DEFA9P, DEFB131A, DEMA1, DENND10, DENND2A, DENND2B, DENND2C, DENND2D, DENND4C, DEPDC7, DERL2, DGKG, DGUOK-AS1, DHDH, DHFR2,
DHPS, DHRS1, DHRS13, DHRS2, DHRS4, DHRS4-AS1, DHRS9, DHTKD1, DHX15, DHX32, DHX35, DHX36, DHX40, DHX57, DIAPH1, DIO2, DIRC3, DLG1, DLG2, DLG5, DLGAP1, DLGAP2, DMAP1, DMRT1, DMRTB1,
DMXL2, DNA2, DNAAF3, DNAH14, DNAI1, DNAJA4-DT, DNAJB12, DNAJB6, DNAJC10, DNAJC21, DNAJC3, DNAJC3-DT, DNAJC5, DNAJC9-AS1, DNM1L, DNMBP, DNPH1, DNTTIP1, DOC2B, DOCK6, DOCK7, DOCK9, DOHH, DONSON, DPF1,
DPH3P2, DPH7, DPP8, DPP9, DPPA2, DPY19L2, DPYSL3, DRC11, DRC2, DRC8, DRC9, DRD2, DRG2, DSCC1, DSG2-AS1, DST, DSTYK, DTD1, DTNB, DTWD1, DTWD2, DUS1L, DUSP22, DUSP5, DUT,
DUT-AS1, DUX4, DUX4L26, DUX4L33, DYNC2I1, DYNLT2, DYRK4, DZANK1, E2F5, EAF1, EAF2, EARS2, EBAG9, EBF1, EBF4, EBNA1BP2, EBPL, ECHS1, ECI2, ECI2-DT, ECM2, EDA2R, EDEM3, EEF2K, EEIG2,
EFCAB10, EFCAB13, EFCAB14, EFCAB7, EFL1, EFTUD2, EGLN2, EGLN3, EHD4-AS1, EHMT1, EID3, EIF1, EIF2AK1, EIF2AK4, EIF2D, EIF3F, EIF3G, EIF3H, EIF3KP1, EIF4A3, EIF4B, EIF4E2, EIF4EBP1, EIF4ENIF1, EIF5,
ELAC2, ELAPOR1, ELAVL4, ELMOD3, ELOCP22, ELOVL2, ELOVL2-AS1, ELP2, ELP4, EML1, EML3, EML6, EMX2, EMX2OS, ENDOU, ENPP1, ENPP2, ENPP3, ENSG00000108442, ENSG00000111850, ENSG00000119812, ENSG00000120341, ENSG00000120709, ENSG00000132204, ENSG00000139323,
ENSG00000139656, ENSG00000140650, ENSG00000145391, ENSG00000145835, ENSG00000149443, ENSG00000151067, ENSG00000154874, ENSG00000158169, ENSG00000166984, ENSG00000168852, ENSG00000169093, ENSG00000172912, ENSG00000172974, ENSG00000176857, ENSG00000177173, ENSG00000177855, ENSG00000179082, ENSG00000179277, ENSG00000180105, ENSG00000185087, ENSG00000186047, ENSG00000186152, ENSG00000188086, ENSG00000188185, ENSG00000189002,
ENSG00000196605, ENSG00000197099, ENSG00000197376, ENSG00000197536, ENSG00000197912, ENSG00000201308, ENSG00000202249, ENSG00000202512, ENSG00000203387, ENSG00000203395, ENSG00000203441, ENSG00000203709, ENSG00000204031, ENSG00000204194, ENSG00000204352, ENSG00000204709, ENSG00000205412, ENSG00000205534, ENSG00000212127, ENSG00000212572, ENSG00000213003, ENSG00000213160, ENSG00000213197, ENSG00000213204, ENSG00000213237,
ENSG00000213264, ENSG00000213344, ENSG00000213433, ENSG00000213443, ENSG00000213701, ENSG00000213711, ENSG00000213925, ENSG00000214190, ENSG00000214286, ENSG00000214289, ENSG00000214465, ENSG00000214812, ENSG00000214821, ENSG00000214900, ENSG00000215006, ENSG00000215127, ENSG00000215154, ENSG00000215165, ENSG00000215198, ENSG00000215802, ENSG00000215838, ENSG00000216676, ENSG00000217950, ENSG00000218027, ENSG00000218175,
ENSG00000218428, ENSG00000218772, ENSG00000218902, ENSG00000219149, ENSG00000219565, ENSG00000220157, ENSG00000220924, ENSG00000223398, ENSG00000223653, ENSG00000223745, ENSG00000223897, ENSG00000224063, ENSG00000224094, ENSG00000224110, ENSG00000224157, ENSG00000224337, ENSG00000224463, ENSG00000224476, ENSG00000224486, ENSG00000224604, ENSG00000224629, ENSG00000224680, ENSG00000224727, ENSG00000224764, ENSG00000224839,
ENSG00000224864, ENSG00000224971, ENSG00000224987, ENSG00000225112, ENSG00000225169, ENSG00000225173, ENSG00000225205, ENSG00000225216, ENSG00000225334, ENSG00000225507, ENSG00000225511, ENSG00000225580, ENSG00000225603, ENSG00000225693, ENSG00000225727, ENSG00000225760, ENSG00000225813, ENSG00000225864, ENSG00000225870, ENSG00000225975, ENSG00000226055, ENSG00000226461, ENSG00000226553, ENSG00000226659, ENSG00000226745,
ENSG00000226747, ENSG00000226767, ENSG00000226779, ENSG00000226840, ENSG00000226864, ENSG00000227014, ENSG00000227015, ENSG00000227028, ENSG00000227054, ENSG00000227087, ENSG00000227370, ENSG00000227416, ENSG00000227425, ENSG00000227492, ENSG00000227540, ENSG00000227585, ENSG00000227616, ENSG00000227634, ENSG00000227682, ENSG00000227709, ENSG00000227713, ENSG00000227738, ENSG00000227775, ENSG00000227799, ENSG00000227803,
ENSG00000227882, ENSG00000227962, ENSG00000228238, ENSG00000228252, ENSG00000228305, ENSG00000228327, ENSG00000228340, ENSG00000228348, ENSG00000228430, ENSG00000228432, ENSG00000228480, ENSG00000228485, ENSG00000228507, ENSG00000228616, ENSG00000228624, ENSG00000229115, ENSG00000229204, ENSG00000229220, ENSG00000229358, ENSG00000229389, ENSG00000229401, ENSG00000229421, ENSG00000229473, ENSG00000229519, ENSG00000229668,
ENSG00000229948, ENSG00000230185, ENSG00000230330, ENSG00000230530, ENSG00000230570, ENSG00000230595, ENSG00000230769, ENSG00000230929, ENSG00000231304, ENSG00000231346, ENSG00000231386, ENSG00000231504, ENSG00000231588, ENSG00000231675, ENSG00000231697, ENSG00000231703, ENSG00000231762, ENSG00000231906, ENSG00000231916, ENSG00000232022, ENSG00000232044, ENSG00000232161, ENSG00000232296, ENSG00000232422, ENSG00000232532,
ENSG00000232610, ENSG00000232622, ENSG00000232633, ENSG00000232668, ENSG00000232742, ENSG00000232756, ENSG00000232783, ENSG00000232799, ENSG00000232896, ENSG00000232917, ENSG00000232970, ENSG00000232994, ENSG00000233038, ENSG00000233108, ENSG00000233246, ENSG00000233480, ENSG00000233711, ENSG00000233720, ENSG00000233723, ENSG00000233792, ENSG00000233825, ENSG00000233848, ENSG00000233891, ENSG00000233933, ENSG00000233966,
ENSG00000234136, ENSG00000234206, ENSG00000234350, ENSG00000234496, ENSG00000234629, ENSG00000234664, ENSG00000234717, ENSG00000234724, ENSG00000234773, ENSG00000235013, ENSG00000235064, ENSG00000235090, ENSG00000235108, ENSG00000235266, ENSG00000235289, ENSG00000235454, ENSG00000235463, ENSG00000235522, ENSG00000235579, ENSG00000235665, ENSG00000235790, ENSG00000235804, ENSG00000236018, ENSG00000236115, ENSG00000236121,
ENSG00000236505, ENSG00000236643, ENSG00000236741, ENSG00000236822, ENSG00000236890, ENSG00000237008, ENSG00000237126, ENSG00000237268, ENSG00000237298, ENSG00000237329, ENSG00000237347, ENSG00000237382, ENSG00000237389, ENSG00000237557, ENSG00000237567, ENSG00000237580, ENSG00000237653, ENSG00000237685, ENSG00000237691, ENSG00000237804, ENSG00000237821, ENSG00000237861, ENSG00000238225, ENSG00000238287, ENSG00000239218,
ENSG00000239254, ENSG00000239510, ENSG00000239523, ENSG00000239670, ENSG00000239941, ENSG00000240107, ENSG00000240375, ENSG00000240429, ENSG00000241035, ENSG00000241438, ENSG00000241788, ENSG00000241889, ENSG00000242209, ENSG00000242308, ENSG00000242314, ENSG00000242337, ENSG00000242390, ENSG00000242440, ENSG00000242683, ENSG00000242727, ENSG00000242992, ENSG00000243024, ENSG00000243300, ENSG00000243347, ENSG00000243531,
ENSG00000243609, ENSG00000243680, ENSG00000243781, ENSG00000243822, ENSG00000244086, ENSG00000244142, ENSG00000244561, ENSG00000244717, ENSG00000244879, ENSG00000245322, ENSG00000245526, ENSG00000246596, ENSG00000247324, ENSG00000248278, ENSG00000248682, ENSG00000248752, ENSG00000248909, ENSG00000249012, ENSG00000249017, ENSG00000249020, ENSG00000249129, ENSG00000249140, ENSG00000249209, ENSG00000249212, ENSG00000249312,
ENSG00000249692, ENSG00000249743, ENSG00000249746, ENSG00000250099, ENSG00000250115, ENSG00000250202, ENSG00000250222, ENSG00000250299, ENSG00000250331, ENSG00000250432, ENSG00000250519, ENSG00000250564, ENSG00000250619, ENSG00000250666, ENSG00000250778, ENSG00000250816, ENSG00000250886, ENSG00000250909, ENSG00000250921, ENSG00000251118, ENSG00000251250, ENSG00000251301, ENSG00000251348, ENSG00000251366, ENSG00000251433,
ENSG00000251484, ENSG00000251604, ENSG00000251627, ENSG00000251635, ENSG00000251682, ENSG00000252473, ENSG00000252569, ENSG00000253049, ENSG00000253120, ENSG00000253178, ENSG00000253237, ENSG00000253320, ENSG00000253396, ENSG00000253536, ENSG00000253549, ENSG00000253552, ENSG00000253582, ENSG00000253798, ENSG00000253884, ENSG00000253980, ENSG00000254010, ENSG00000254104, ENSG00000254215, ENSG00000254265, ENSG00000254348,
ENSG00000254373, ENSG00000254447, ENSG00000254453, ENSG00000254502, ENSG00000254670, ENSG00000254732, ENSG00000254771, ENSG00000254906, ENSG00000254929, ENSG00000254966, ENSG00000254979, ENSG00000255138, ENSG00000255200, ENSG00000255339, ENSG00000255409, ENSG00000255568, ENSG00000255627, ENSG00000255734, ENSG00000255790, ENSG00000255972, ENSG00000256157, ENSG00000256280, ENSG00000256356, ENSG00000256385, ENSG00000256393,
ENSG00000256450, ENSG00000256594, ENSG00000256720, ENSG00000256810, ENSG00000256827, ENSG00000256843, ENSG00000256861, ENSG00000256927, ENSG00000256984, ENSG00000257135, ENSG00000257139, ENSG00000257155, ENSG00000257271, ENSG00000257289, ENSG00000257302, ENSG00000257319, ENSG00000257411, ENSG00000257433, ENSG00000257564, ENSG00000257570, ENSG00000257777, ENSG00000257808, ENSG00000257830, ENSG00000258018, ENSG00000258090,
ENSG00000258128, ENSG00000258427, ENSG00000258452, ENSG00000258507, ENSG00000258538, ENSG00000258732, ENSG00000258774, ENSG00000258778, ENSG00000258809, ENSG00000258830, ENSG00000258876, ENSG00000258955, ENSG00000258956, ENSG00000258957, ENSG00000258981, ENSG00000258989, ENSG00000259010, ENSG00000259020, ENSG00000259050, ENSG00000259059, ENSG00000259060, ENSG00000259109, ENSG00000259121, ENSG00000259161, ENSG00000259171,
ENSG00000259239, ENSG00000259273, ENSG00000259318, ENSG00000259347, ENSG00000259413, ENSG00000259434, ENSG00000259452, ENSG00000259457, ENSG00000259459, ENSG00000259461, ENSG00000259493, ENSG00000259521, ENSG00000259522, ENSG00000259569, ENSG00000259589, ENSG00000259591, ENSG00000259657, ENSG00000259703, ENSG00000259773, ENSG00000259832, ENSG00000259843, ENSG00000259867, ENSG00000259929, ENSG00000259943, ENSG00000259987,
ENSG00000260012, ENSG00000260247, ENSG00000260657, ENSG00000260680, ENSG00000260702, ENSG00000260837, ENSG00000260909, ENSG00000260976, ENSG00000261047, ENSG00000261054, ENSG00000261056, ENSG00000261057, ENSG00000261071, ENSG00000261080, ENSG00000261197, ENSG00000261326, ENSG00000261348, ENSG00000261353, ENSG00000261423, ENSG00000261431, ENSG00000261717, ENSG00000261727, ENSG00000261886, ENSG00000262408, ENSG00000262633,
ENSG00000262818, ENSG00000263020, ENSG00000263293, ENSG00000264000, ENSG00000264148, ENSG00000264186, ENSG00000264431, ENSG00000264663, ENSG00000265028, ENSG00000265031, ENSG00000265136, ENSG00000265313, ENSG00000265421, ENSG00000265428, ENSG00000265574, ENSG00000265614, ENSG00000265946, ENSG00000266076, ENSG00000266202, ENSG00000266236, ENSG00000266302, ENSG00000266771, ENSG00000266794, ENSG00000266913, ENSG00000267002,
ENSG00000267168, ENSG00000267228, ENSG00000267280, ENSG00000267318, ENSG00000267348, ENSG00000267552, ENSG00000267559, ENSG00000267741, ENSG00000268067, ENSG00000268107, ENSG00000268133, ENSG00000268148, ENSG00000268153, ENSG00000268157, ENSG00000268723, ENSG00000268742, ENSG00000268750, ENSG00000268864, ENSG00000269025, ENSG00000269354, ENSG00000269779, ENSG00000270236, ENSG00000270316, ENSG00000270666, ENSG00000270714,
ENSG00000270778, ENSG00000270799, ENSG00000270839, ENSG00000270849, ENSG00000270876, ENSG00000270896, ENSG00000270982, ENSG00000270987, ENSG00000270993, ENSG00000271149, ENSG00000271357, ENSG00000271370, ENSG00000271397, ENSG00000271477, ENSG00000271483, ENSG00000271490, ENSG00000271494, ENSG00000271608, ENSG00000271612, ENSG00000271664, ENSG00000271889, ENSG00000271938, ENSG00000271970, ENSG00000272305, ENSG00000272381,
ENSG00000272677, ENSG00000272800, ENSG00000272869, ENSG00000272921, ENSG00000272994, ENSG00000273137, ENSG00000273252, ENSG00000273933, ENSG00000274430, ENSG00000274717, ENSG00000274760, ENSG00000275115, ENSG00000275406, ENSG00000275675, ENSG00000275725, ENSG00000275756, ENSG00000275956, ENSG00000276087, ENSG00000276210, ENSG00000276460, ENSG00000276490, ENSG00000276784, ENSG00000277112, ENSG00000277511, ENSG00000278638,
ENSG00000278681, ENSG00000278683, ENSG00000278913, ENSG00000278933, ENSG00000278966, ENSG00000278998, ENSG00000279048, ENSG00000279129, ENSG00000279163, ENSG00000279193, ENSG00000279201, ENSG00000279237, ENSG00000279251, ENSG00000279257, ENSG00000279344, ENSG00000279366, ENSG00000279432, ENSG00000279452, ENSG00000279469, ENSG00000279507, ENSG00000279522, ENSG00000279562, ENSG00000279602, ENSG00000279653, ENSG00000279656,
ENSG00000279705, ENSG00000279805, ENSG00000279808, ENSG00000279886, ENSG00000279889, ENSG00000279900, ENSG00000279901, ENSG00000279921, ENSG00000279976, ENSG00000279992, ENSG00000280041, ENSG00000280139, ENSG00000280163, ENSG00000280170, ENSG00000280189, ENSG00000280219, ENSG00000280249, ENSG00000280329, ENSG00000280364, ENSG00000280376, ENSG00000280429, ENSG00000280453, ENSG00000281071, ENSG00000281126, ENSG00000281490,
ENSG00000281620, ENSG00000281674, ENSG00000282502, ENSG00000282836, ENSG00000283123, ENSG00000283411, ENSG00000283525, ENSG00000283563, ENSG00000283659, ENTPD4, ENY2, EP300, EPB41, EPB41L5, EPB42, EPC1-AS1, EPCIP-AS1, EPG5, EPHB3, EPHB6, EPHX2, EPIST, EPN1, EPRS1, EPS15,
ERAL1, ERBB2, ERBB3, ERBB4, ERC1, ERCC6L2, ERCC6L2-AS1, ERGIC2, ERMAP, ERMARD, ERO1A, ERRFI1, ERVK3-1, ESRP1, ESYT1, ESYT2, ESYT3, ETFA, ETFRF1P1, ETV2, EVA1A, EVA1C, EXD1, EXD2, EXD3,
EXO1, EXO5, EXOC1, EXOC3, EXOC4, EXOC6, EXOSC2, EXOSC3, EXOSC9, EZR-AS1, F2RL1, FAABTP, FABP5P5, FAF2, FAM107B, FAM114A1, FAM117A, FAM120C, FAM133B, FAM13A, FAM149B1, FAM151B, FAM151B-DT, FAM153A, FAM153CP,
FAM162A, FAM174B, FAM177B, FAM185A, FAM193A, FAM193B, FAM204A, FAM20A, FAM217A, FAM222B, FAM227B, FAM228B, FAM234B, FAM24B, FAM81A, FAM86GP, FAM91A1, FANCD2, FANCD2P2, FANCI, FANCL, FANCM, FANK1, FARP2, FASTKD1,
FASTKD3, FAT3, FAUP3, FBF1, FBLIM1, FBLN5, FBXL12, FBXL20, FBXL5, FBXO22, FBXO25, FBXO27, FBXO3, FBXO31, FBXO34, FBXO34-AS1, FBXO38, FBXO4, FBXO8, FBXW4, FCF1, FCF1P3, FCRLB, FDFT1, FEM1B
